Gene list: dht
Species: Homo sapiens
Database: Harmonizome dataset GeneRIF Biological Term Annotations
Set type: biological term
Association: gene-biological term associations from literature-supported statements describing functions of genes
Measurement: association by literature curation

Genes (17):
- APOD (apolipoprotein D)
- AR (androgen receptor)
- CACNA1C (calcium voltage-gated channel subunit alpha1 C)
- ESR1 (estrogen receptor 1)
- ESR2 (estrogen receptor 2)
- HSD17B6 (hydroxysteroid 17-beta dehydrogenase 6)
- IL6 (interleukin 6)
- PRDM2 (PR/SET domain 2)
- PRDX1 (peroxiredoxin 1)
- PRKCA (protein kinase C alpha)
- SNW1 (SNW domain containing 1)
- SRC (SRC proto-oncogene, non-receptor tyrosine kinase)
- SRD5A1 (steroid 5 alpha-reductase 1)
- SRD5A2 (steroid 5 alpha-reductase 2)
- SRD5A3 (steroid 5 alpha-reductase 3)
- TGFBR2 (transforming growth factor beta receptor 2)
- UGT2B15 (UDP glucuronosyltransferase family 2 member B15)
